# PVPR

Organism: Caenorhabditis elegans
Source: Alliance of Genome Resources curated wild-type expression

Interneuron, cell body in lumbar ganglion, projects along ventral cord to nerve ring

Genes expressed here (39):
- cam-1 (Tyrosine-protein kinase receptor cam-1): (Nematoda Life Stage, in situ reporter) PMID:28993416
- lin-41 (Protein lin-41): (Nematoda Life Stage, expression assay) PMID:35622497
- lin-11 (Protein lin-11): (Nematoda Life Stage, in situ reporter) PMID:26705699; (Nematoda Life Stage, in situ reporter) PMID:11546744; 1 more
- ceh-38 (Homeobox protein ceh-38;One cut domain family member): (L4 larva Ce, in situ reporter) PMID:32814896
- ceh-30 (Homeobox protein ceh-30): (L4 larva Ce, in situ reporter) PMID:32814896
- unc-53 (Adapter protein unc-53;Calponin-homology (CH) domain-containing protein): (Nematoda Life Stage, in situ reporter) PMID:12091307
- unc-17 (Vesicular acetylcholine transporter unc-17): (Nematoda Life Stage, in situ reporter) PMID:26705699
- inx-10 (Innexin;Innexin-10): (Nematoda Life Stage, in situ reporter) PMID:19621339
- odr-2 (Homolog of Odr-2 (Two);Protein quiver;Protein sleepless): (Nematoda Life Stage, in situ reporter) PMID:33378642; (Nematoda Life Stage, in situ reporter) PMID:11139503
- ceh-48 (One cut domain family member): (L4 larva Ce, in situ reporter) PMID:32814896
- ceh-39 (Homeobox protein ceh-39): (L4 larva Ce, in situ reporter) PMID:32814896
- ida-1 (Receptor-type tyrosine-protein phosphatase-like ida-1): (Nematoda Life Stage, in situ reporter) PMID:11086294
- ceh-74 (Homeobox domain-containing protein): (L4 larva Ce, in situ reporter) PMID:32814896
- ceh-41 (Homeobox domain-containing protein): (L4 larva Ce, in situ reporter) PMID:32814896
- nhr-67 (Nuclear hormone receptor family member nhr-67): (Nematoda Life Stage, in situ reporter) PMID:19641012
- ceh-100 (Homeobox domain-containing protein): (L4 larva Ce, expression assay) PMID:32814896
- ceh-18 (Homeobox protein ceh-18;POU domain protein): (L4 larva Ce, in situ reporter) PMID:32814896
- fmi-1 (Cadherin EGF LAG seven-pass G-type receptor fmi-1): (Nematoda Life Stage, in situ reporter) PMID:20876647; (Nematoda Life Stage, in situ reporter) PMID:23376536
- ceh-44 (Homeobox protein cut-like ceh-44): (L4 larva Ce, expression assay) PMID:32814896
- ddr-1 (Discoidin domain-containing receptor A): (Nematoda Life Stage, in situ reporter) PMID:23147028
- srab-12 (Serpentine Receptor, class AB (class A-like)): (Nematoda Life Stage, in situ reporter) PMID:15618405
- ceh-58 (Homeobox domain-containing protein): (L4 larva Ce, expression assay) PMID:32814896
- npr-17 (putative G-protein coupled receptor C06G4.5): (Nematoda Life Stage, in situ reporter) PMID:20534837; (Nematoda Life Stage, in situ reporter) PMID:27194330
- nsy-7 (Transcription factor nsy-7): (L4 larva Ce, in situ reporter) PMID:32814896
- ceh-21 (Homeobox protein ceh-21): (L4 larva Ce, in situ reporter) PMID:32814896
- mbr-1 (Mblk-1-related factor 1): (Nematoda Life Stage, in situ reporter) PMID:16139210; (Nematoda Life Stage, in situ reporter) PMID:33378642
- ceh-82 (Homeobox domain-containing protein): (L4 larva Ce, in situ reporter) PMID:32814896
- dve-1 (Homeobox protein dve-1): (L4 larva Ce, in situ reporter) PMID:32814896
- unc-7 (Innexin;Innexin unc-7): (Nematoda Life Stage, in situ reporter) PMID:19621339
- nlp-7 (Neuropeptide-like protein 7): (Nematoda Life Stage, in situ reporter) PMID:19875417
- dgn-1 (Dystroglycan 1): (Nematoda Life Stage, in situ reporter) PMID:16611689
- nmgp-1 (Neuronal Membrane GlycoProtein): (adult hermaphrodite Ce, in situ reporter) PMID:34816431
- ceh-88 (Homeobox domain-containing protein): (L4 larva Ce, in situ reporter) PMID:32814896
- unc-103 (Cyclic nucleotide-binding domain-containing protein;Potassium voltage-gated channel unc-103): (Nematoda Life Stage, in situ reporter) PMID:12684455
- cho-1 (High-affinity choline transporter 1): (Nematoda Life Stage, in situ reporter) PMID:33378642; (Nematoda Life Stage, in situ reporter) PMID:26705699
- unc-30 (Homeobox domain-containing protein;Homeobox protein unc-30): (Nematoda Life Stage, in situ reporter) PMID:26705699; (L4 larva Ce, in situ reporter) PMID:32814896; 1 more
- zag-1 (Zinc finger E-box-binding homeobox protein zag-1): (Nematoda Life Stage, in situ reporter) PMID:30291162; (L4 larva Ce, in situ reporter) PMID:32814896
- inx-7 (Innexin;Innexin-7): (Nematoda Life Stage, in situ reporter) PMID:19621339
- pdf-1 (Pigment dispersing factor homolog pdf-1): (Nematoda Life Stage, in situ reporter) PMID:33378642; (Nematoda Life Stage, in situ reporter) PMID:23143519

Identifier: WBbt:0004078
Parent terms: is a PVP
